Set: Cytidylyltransferase Activity (GO:0070567)
Species: Homo sapiens
Database: Enrichr library GO Molecular Function 2026
Set type: genes annotated to a Gene Ontology molecular function
Resource: http://www.geneontology.org/

Genes (9):
CDS1, CDS2, CMAS, CRPPA, PCYT1A, PCYT1B, PCYT2, TAMM41, TRNT1
